GO term: ciliary neurotrophic factor binding
Species: Canis lupus familiaris
Database: Gene Ontology annotations
Description: Binding to the cytokine ciliary neurotrophic factor.
Identifier: GO:0070119
Synonyms: CNTF binding
Parent terms: is a cytokine binding
Aspect: molecular function
Evidence codes: IEA electronic annotation

Genes annotated directly (1):
- IL6R (interleukin 6 receptor): enables, IEA
